Organism: Saccharomyces cerevisiae S288C
Source: Gene Ontology annotations
Aspect: molecular function
Evidence codes: IBA biological aspect of ancestor

Genes annotated directly (1):
- ATP11 (Atp11p): enables, IBA

GO term: protein-containing complex stabilizing activity
A molecular function that involves direct binding to one of the subunits of a protein-containing complex, thus preventing an interaction with a factor that would promote dissociation of the complex.
Identifier: GO:0140777
Parent terms: is a molecular_function
